Organism: Mus musculus
Source: MSigDB 2026.2.Mm, GO biological process

Members (486):
Bmp7 Rapgef2 Lcp1 Wdr44 Nck1 Qki Ttbk2 Itga6 Stau2 Wls Rap2a Nefl Cep135 Adam10 Kalrn Ube2v2 Grin1 Cx3cl1 Kat2a Amigo1 Erbb4 Mark2 Tnf Bmp5 Mapk9
Dab2ip Styxl1 Rrn3 Cdh2 Epha4 Pfn1 Hdac6 Cpeb1 Eef2k Asap1 Stk24 Fbxw8 Mir124a-2 Katnb1 Sh3glb1 Nin Vim Pcp4 Eps8 Efemp1 Hspa5 Sirt1 Elavl4 Abl2 Wnt3
Kctd10 Tnik Eif4g2 Rgma Enpp2 Akt1 Map2k1 Cdc42ep3 Kat2b Atp7a Src Islr2 Rit2 Csf2 Ift20 Grip1 Nf1 Cflar Snx3 Dixdc1 Nox1 Pak3 Cbfa2t2 Wnt5a Dynlt1b
Mfn2 Shtn1 Alkal1 Shoc2 Apbb1 Lcn2 Mir124a-3 Dcx Nckap1 Entr1 Mapt Wnt1 Bbs4 Map1b Ache Rbx1 Ppp2r5b Cdc42 Picalm Islr Cul7 Dhx36 Ptk6 Plxnb1 Crp
Cpap Golga2 Scarb2 Ist1 Arap1 Apoe Carmil1 Cobl Ppp1r9a Cux2 Hdac4 Hsp90aa1 Fmr1 Gdi1 Plxnb2 Neu1 Sez6 Ndnf Il6 Itpr1 Ntn1 Cul3 Retreg3 Plek2 Atf1
Auts2 Anapc2 Lif Atp1b2 Lrp6 Agt Map6 Ccdc88a Magi2 Acsl6 Tenm2 Zfyve27 Agrn Fnbp1l Coro1c Itpka Adcy10 F2rl1 Camk1 Palld Cd24a Apc Kif3c Nrg1 Tubb2b
Myo5b Plce1 Twf2 Tmem67 Numb Sphk1 Rab8b Epha3 Clip1 Metrn Espn Kit Rab21 Nedd9 Atp8a2 Khdc3 Ptn Lpar3 Palm Macf1 Dock11 Arhgef5 P3h1 Rabl3 Tgfbr1
Vil1 Rac2 Tmem106b Pla2g3 Igf1r Rab11a Ptk2b Srcin1 Efna5 Ptprz1 L1cam Robo2 Rala Cttn Bhlhb9 Fkbp1b Opa1 P2ry12 Gprc5b Met Fscn1 Plppr5 Dvl3 Fig4 Abl1
Sema7a Cntf Ccl19 Xlr3b Gm5849 Enc1 Mns1 Cdc42ep1 Fzd4 Sema4d Alk Caprin1 Srf Ndrg4 Pacsin1 Htr7 Gpm6a Def8 Fez1 Ss18l1 Itgb1 Prl2c2 Washc5 Pum2 Saxo1
Cep120 Mapre3 Dnm3 Disc1 Ngf Clrn1 Bcl11a Gpc2 Plekhm1 Tnfrsf12a Actr2 Caprin2 Jup Megf8 Plk5 Ins1 Map2k2 Septin9 Cxcl12 Lpar1 Ilk Setx Mdk Pou4f2 Dnm2
Tmem216 Adcyap1 Snap91 Ctnnd2 Fgfr1 Zeb2 Rap1a Bdnf Robo3 Aqp1 Crtc1 Trpc5 Lrp1 Dock4 Cnr1 Nfe2l2 Pias2 Ins2 Marcks Cyfip1 Afdn Ptk7 Cdc42ep4 Crocc Ret
Fzd1 Mapk8 Rnd2 Il1rapl1 Trim67 Wnt3a Ndel1 Crabp2 Ikbkb Tnn Htt Eps8l3 Ep300 Vldlr Rapgef1 Ptprf Lrrc7 Cdc42ep5 Ehd1 Nlgn1 Cdkl3 Cask Ahi1 Tsc2 Ntrk2
Pak1 Akap5 Actr3 Neurl1a Plxnc1 Rgs2 Rapgef6 Atmin Rreb1 Eps8l1 Dpysl3 Creb3l2 Ap2a1 Fbxo31 Plxnd1 Mark4 Shox2 Pafah1b1 P2rx7 Cux1 Rufy3 Gm14137 Arpc2 Prom2 Wrap73
Itga2 Abi2 Msn Alkal2 Dvl1 Arf6 Tiam1 Nckipsd Epo Camk2b Ccl21a Serpine2 Cdc42ep2 Ltk Numbl Eps8l2 Pik3r1 Fxn Fyn Fuz Dlg4 Hspb1 Kctd17 Mstn Fbxo38
Ift88 Stk11 Trpv2 Frmd7 Sema5a Ppp2r5d Stmn2 Nrxn1 Flna Grn Cxcl5 Dmd Cntn1 Hap1 Skil Fn1 Hras Fes Mir124a-1 Adnp Mien1 Ngfr Gsk3b Dnm1l Coro1b
Il5 Map3k13 Dvl2 Arhgap35 Cdh4 Dzip1 Rac1 Atoh7 Vegfa Serpini1 Tmem30a Trak1 Ccl21b Ppp1r35 Nptn Arsb Rhoa Ddx56 Ankrd27 Lyn Fut9 Akirin1 Stk25 Sgk1 Fam98a
Wasf2 Scn1b Myo3a Tenm3 Adam17 Pqbp1 Carmil2 Xlr4b Wasl Zdhhc15 Plxnb3 Limk1 Tapt1 Tbc1d24 Nsf S100a9 Reln Cfl1 P2ry2 Slc30a1 Zmynd10 Dbn1 Iqgap1 Prkci Dscam
Zmynd8 Eif2b2 Hgf Arhgap32 Epor Cdkl5 Ntrk3 Tgfb3 Sf3a2 Rab11fip3 Dynll1 Lrp8 Myo3b Ezh2 Itga3 Braf Robo1 Prkd1 Ripor2 Nme1 Negr1 Ccp110 Nrdc Chodl Dcc
Camk1d Prkcq Smurf1 Ptprd Anln Ccr7 Rtn4 Golga4 Tlr2 Kidins220 Rp1 Ntrk1 Ankrd1 Rhoq Stk26 Bmpr2 Zfp804a Baiap2 Slitrk1 Tox Scarf1 Nrp1 Mfn1 Bmp4 Adamts1
Parp6 Avil Elmo2 Mob2 Mtor Ephb2 Brk1 Serpinf1 Ptpn5 Obsl1 Ntm

Set: GOBP_POSITIVE_REGULATION_OF_CELL_PROJECTION_ORGANIZATION
positive regulation of cell projection organization
Exact source: GO:0031346
